Organism: Canis lupus familiaris
Source: Gene Ontology annotations
Aspect: biological process
Evidence codes: IEA electronic annotation

Genes annotated directly (1):
- ACTN3 (actinin alpha 3): involved in, IEA

GO term: transition between fast and slow fiber
The process of conversion of fast-contracting muscle fibers to a slower character. This may involve slowing of contractile rate, slow myosin gene induction, increase in oxidative metabolic properties, altered electrophysiology and altered innervation. This process also regulates skeletal muscle adapatation.
Identifier: GO:0014883
Synonyms: transition between fast and slow fibre; transition fast-slow fiber; transition fast-slow fibre
Parent terms: is a regulation of skeletal muscle adaptation
